Organism: Homo sapiens
Source: Harmonizome dataset InterPro Predicted Protein Domain Annotations
Set type: protein domain
Association: protein-protein domain associations by sequence similarity to domain signatures
Measurement: association by computational motif search

Genes (17):
ACSF2 ACSF3 ACSM1 ACSM2A ACSM2B ACSM3 ACSM4 ACSM5 ACSS1 ACSS2 ACSS3 SLC27A1 SLC27A2 SLC27A3 SLC27A4 SLC27A5 SLC27A6

Gene set: AMP-binding enzyme C-terminal domain
Link: https://www.ebi.ac.uk/interpro/entry/IPR025110
